protein-containing complex assembly involved in synapse maturation
Mus musculus, Gene Ontology annotations

The aggregation, arrangement and bonding together of a set of components to form a protein complex that contributes to synapse maturation.

Identifier: GO:0090126
Parent terms: is a protein-containing complex assembly; part of synapse maturation
Aspect: biological process
Evidence codes: IDA direct assay

Genes annotated directly (1):
- Nrxn1 (neurexin I): involved in, IDA PMID:12796785
